GO term: fibrillar center
Species: Danio rerio
Database: Gene Ontology annotations
Description: A structure found most metazoan nucleoli, but not usually found in lower eukaryotes; surrounded by the dense fibrillar component; the zone of transcription from multiple copies of the pre-rRNA genes is in the border region between these two structures.
Identifier: GO:0001650
Synonyms: fibrillar centre
Parent terms: is a cellular anatomical structure; part of nucleolus
Aspect: cellular component
Evidence codes: IBA biological aspect of ancestor

Genes annotated directly (1):
- taf1c (TATA-box binding protein associated factor, RNA polymerase I subunit C): is active in, IBA
